IQGAP2
Homo sapiens, miEAA, NPInter mature

microRNAs (7):
- hsa-miR-143-3p
- hsa-miR-190a-5p
- hsa-miR-375-3p
- hsa-miR-376a-3p
- hsa-miR-376b-3p
- hsa-miR-4770
- hsa-miR-6088
